Drosophila jambulina: curated Gene Ontology annotations
Source: UniProt-GOA
Evidence codes: ISS sequence or structural similarity

alpha-amylase activity (molecular function, GO:0004556)
- Amyrel (Alpha-amylase-related protein): enables, ISS
